# McKusick-Kaufman syndrome

Organism: Xenopus laevis
Source: Alliance of Genome Resources disease annotations
Evidence codes: IEA electronic annotation

A syndrome characterized by neonatal onset of genitourinary malformations, especially hydrometrocolpos, polydactyly, and, more rarely, heart or gastrointestinal malformations that has material basis in homozygous or compound heterozygous mutation in MKKS on 20p12.2.

Associated genes (1):
- mkks.L (MKKS centrosomal shuttling protein L homeolog): implicated via orthology, IEA based on MKKS (Hsa)

Identifier: DOID:0111255
Synonyms: HMCS; hydrometrocolpos, postaxial polydactyly, and congenital heart malformation; hydrometrocolpos-postaxial polydactyly syndrome; hydrometrocolpos syndrome; MKKS
Parent terms: is a autosomal recessive disease; is a polydactyly; is a congenital heart disease; is a syndrome; is a uterine disease; is a Hydrocolpos; is a Multiple Abnormalities
